Organism: Bos taurus
Source: Gene Ontology annotations
Aspect: molecular function
Evidence codes: IBA biological aspect of ancestor; IEA electronic annotation; ISS sequence or structural similarity

Genes annotated directly (3):
- P2RX4 (purinergic receptor P2X 4): enables, IEA; ISS; IBA
- ITGAE (integrin subunit alpha E): enables, IEA
- P2RX3 (purinergic receptor P2X 3): enables, IEA

Genes annotated directly: enables, IEA; IBA (4):
- P2RX6 (purinergic receptor P2X 6)
- P2RX1 (purinergic receptor P2X 1)
- P2RX2 (purinergic receptor P2X 2)
- P2RX7 (purinergic receptor P2X 7)

GO term: extracellularly ATP-gated monoatomic cation channel activity
Enables the transmembrane transfer of a monoatomic cation by a channel that opens when ATP is bound by the channel complex or one of its constituent parts on the extracellular side of the plasma membrane.
Identifier: GO:0004931
Parent terms: is a excitatory extracellular ligand-gated monoatomic ion channel activity; is a ATP-gated ion channel activity; is a ligand-gated monoatomic cation channel activity
